Set: increased rib number
Species: Mus musculus (genes given as human orthologs)
Database: Harmonizome dataset MPO Gene-Phenotype Associations
Description: greater than normal numbers of the pairs of bony structures that are elements of the body wall (Mammalian Phenotype Ontology, MP_0000480)
Link: http://www.informatics.jax.org/searches/Phat.cgi?id=MP:0000480
Set type: phenotype
Association: gene-phenotype associations from phenotyping studies of knockout mice
Measurement: association by various assays depending on phenotype

Genes (36):
CYP26A1, DSCC1, FGFR1, GDF11, GLI2, GSC, HOXA10, HOXA4, HOXA5, HOXA6, HOXA9, HOXB9, HOXC4, HOXC8, HOXC9, HOXD4, HOXD8, KAT2A, KDM7A, MTF2, MYF5, OAS1, PCSK5, PGAP1, PHC2,
RING1, RPL38, RPS7, SCHIP1, SCMH1, SOX11, TASP1, TRPS1, WFIKKN1, WNT7A, ZBTB16
